Gene set: 18698033-tableS1-PLAU
Species: Homo sapiens
Database: Harmonizome dataset GeneSigDB Published Gene Signatures
Study: PMID:18698033
Link: http://genesigdb.org/genesigdb/signaturedetail.jsp?signatureId=18698033-tableS1-PLAU
Set type: PubMedID
Association: gene-PubMedID associations by PubMedID of publication reporting gene signature
Measurement: association by data aggregation

Genes (68):
SNAI2, ACAN, OLFML2B, FAP, THY1, MEF2A, EPB41L2, OSMR, DNASE1L1, EPHB4, ANGPTL2, MYO1B, ZNF518A, BCL3, SERPINH1, EPYC, JPH2, TNFRSF12A, BICD2, CPNE1, TAGLN, NID1, PARVA, ENC1, RPL18,
ISLR, PLAU, ADAM12, ANKRD46, BASP1, MMP3, FKBP14, BMP1, ULK1, MMP14, TPST2, PDGFB, UBL5, TRIM33, MFAP2, GREM1, CADM1, MXRA8, DDR2, SDS, TGFB2, STAB1, PDGFRB, COL5A2, OFD1,
NOL8, CTSA, COL3A1, DBN1, PDLIM7, GPHRB, COL6A1, ATP5IF1, CAP1, GFPT2, PPP1R15A, TRAM2, RPS27A, ATP6V1B2, GLB1, NBL1, VDR, PDLIM3
